Organism: Homo sapiens
Source: DGIdb

Targets (7):
- VDR (vitamin D receptor): DTC
- EHMT2 (euchromatic histone lysine methyltransferase 2): DTC
- APOBEC3G (apolipoprotein B mRNA editing enzyme catalytic subunit 3G): DTC
- KDM4A (lysine demethylase 4A): DTC
- BAZ2B (bromodomain adjacent to zinc finger domain 2B): DTC
- RACGAP1 (Rac GTPase activating protein 1): DTC
- PLK1 (polo like kinase 1): DTC

Compound: NSC-8186
